interstitial cell of cajal
Homo sapiens, Harmonizome dataset TISSUES Curated Tissue Protein Expression Evidence Scores

Pleomorphic cells having an oval nucleus and long, branching cytoplasmic processes that interlace with processes of adjacent cells, interspersed between the circular and longitudinal muscle layers of the gastrointestinal tract and in the smooth muscle of the esophagus; they are thought to act as pacemakers. (BRENDA Tissue and Enzyme Source Ontology, BTO_0003914)

Set type: tissue
Association: protein-tissue associations by integrating evidence from manual literature curation
Measurement: association by literature curation

Genes (193):
AASDHPPT, ACADM, ACAT2, ACO2, ACP1, ACTB, ACTG1, ACTL6B, ACTR1A, ACTR1B, ACTR3, AFP, AHSG, AKR1B1, AKR7A2, ALB, ALDH2, ALDOA, APOA1, ARHGDIA, ARL3, ARPC2, ATIC, ATP5F1A, ATP5F1B,
ATP6V1E1, BLVRB, CALM1, CALM2, CALM3, CALR, CAPZA2, CAPZB, CAT, CBX1, CBX3, CCT2, CCT3, CCT5, CCT6A, CCT7, CDC42, CFL1, CKB, COTL1, CRMP1, CRYM, CZIB, DDAH1, DDAH2,
DPYSL2, DPYSL3, DPYSL5, DSTN, DYNC1I2, ECH1, ECHS1, EEF2, EIF3I, EIF4A3, EIF5A, ENO1, ENO2, ERP29, ESD, FABP7, FH, FSCN1, FUBP1, GANAB, GAPDH, GATD3, GDI1, GLUD1, GPD2,
GRB2, GSTM2, GSTP1, H2BC14, HBG1, HBG2, HNRNPA2B1, HNRNPA3, HNRNPC, HNRNPH1, HNRNPH3, HNRNPK, HNRNPL, HSP90AA1, HSPA1A, HSPA1B, HSPA4, HSPA5, HSPA8, HSPA9, HSPD1, IDH1, IDH3A, IMMT, INA,
ITPA, LDHB, LGALS1, LMNB1, MAP1B, MC1R, MDH1, MPST, NAGK, NDUFS1, NDUFS3, NME1, OXCT1, P4HB, PA2G4, PAFAH1B2, PARK7, PCBP1, PCMT1, PDIA3, PDXP, PEBP1, PGAM1, PGK1, PGLS,
PHB1, PITPNA, PKM, PPA1, PPIA, PPP2R1A, PRDX1, PRDX2, PRDX3, PRDX4, PRDX6, PRPS1, PRSS1, PSMA1, PSMA2, PSMA7, PSMB2, PSMB3, PSMB6, PSMC2, PSMC3, PSMD14, RACK1, RAN, RPSA,
RUVBL1, SELENBP1, SEPTIN11, SEPTIN2, SEPTIN5, SERPINA1, SNORA29, STIP1, STMN1, STRAP, SYNCRIP, TAGLN3, TARDBP, TF, TIMM50, TMOD2, TMOD3, TOMM40, TPI1, TPM4, TTR, TUBA1A, TUBA1B, TUBA1C, TUBB,
TUBB2A, TUBB2B, TUFM, TXN, TXNL1, UBA1, UBE2D2, UBE2N, UCHL1, UQCRC1, UQCRC2, VDAC1, VDAC2, VIM, WDR1, YWHAE, YWHAG, YWHAZ
